Organism: Candida parapsilosis CDC317
Source: Gene Ontology annotations
Aspect: cellular component
Evidence codes: IEA electronic annotation

Genes annotated directly (1):
- CPAR2_212950 (uncharacterized protein): located in, IEA

Further genes annotated to more specific terms (2):
MYO5, SSO2

GO term: membrane raft
Any of the small (10-200 nm), heterogeneous, highly dynamic, sterol- and sphingolipid-enriched membrane domains that compartmentalize cellular processes. Small rafts can sometimes be stabilized to form larger platforms through protein-protein and protein-lipid interactions.
Identifier: GO:0045121
Synonyms: lipid raft
Parent terms: is a membrane microdomain
Child terms with annotated genes: plasma membrane raft (2)
